Transcription factor: NCOA3 (nuclear receptor coactivator 3)
Species: Homo sapiens
Database: ChEA3 tissue library, endocrine glands
Content: genes co-expressed with the factor in samples of this tissue

Co-expressed genes (300):
COLEC10, NAA11, LVRN, IL13RA2, CTD-2010I16.1, SPANXB1, MAGEB1, CSN1S1, MMP3, SGCZ, RP11-697E23.1, SPANXC, SPANXD, CCDC144NL, CTAG2, RP11-294C11.1, CPA4, CTD-2083E4.5, ARL14EPL, TP53TG5, RP5-1049G16.4, RP11-294C11.8, NF1P6, AC171558.2, RPL18AP3,
MID1, MYEOV, CENPIP1, OR4Q1P, AC005336.4, LONRF2P1, POTEM, AC171558.3, HAUS6P2, RP11-294C11.7, KLF7, SLC6A15, MMP13, ALX1, RAB3B, FOXL1, RMND5A, ANKRD33, CSN3, BACH1, PHF2P2, MAGEB2, OR4H6P, GOLGA2P11, CEBPB,
TFF2, AL109923.1, SPANXA1, SPANXA2, MAGEC3, CYP4F11, AC093616.4, OSBPL8, LHX1, LINC00431, NLRP10, DKK3, RP11-294C11.3, RP11-78F17.3, HTN3, CTD-2287O16.3, KRT34, RNASEH1P1, NIPAL4, SPATA31C2, AC171558.1, MMP1, CEACAMP10, DDX43P1, ANKRD50,
PSG6, CCT5P1, CDH13, KLHL21, CYP4A22, UGT1A10, OR11J2P, TNRC18P1, OR51A10P, STATH, RPS3P2, OR51K1P, GTF2IP3, CSN2, RP11-170N16.2, UNC5D, RP11-345K9.3, RP11-95M15.2, RP11-294C11.11, RESF1, RP11-496I2.5, CLDN14, ADAM20P3, AC073109.2, CBLIF,
RND3, C11orf87, RP11-299H22.3, TARDBPP1, RP11-456J20.1, CEP295NL, RP11-618P13.1, OR4N4, RP11-299H22.4, DOK5, IL24, RNF169, OR51I1, RASSF8, XAGE1B, SNX18P4, OR11H3P, TMED7-TICAM2, PALM2AKAP2, AC091813.2, ANKRD20A7P, ST13P12, GULP1, TMPRSS11F, OR51B2,
SETP6, IL20, OR51J1, CSAG2, IGHV1OR15-6, MCTP1, RP11-983G14.5, PSG11, SP4, NAP1L4P1, SNX19P2, HIVEP1, XAGE1A, LA16C-60H5.7, RP11-566K19.8, RP11-551G24.2, RP11-193H5.2, ADORA2B, RP11-341G5.2, CDCP1, ANO3, CTD-2533G20.1, H1-6, MPP3, RP11-460B17.1,
VENTXP3, TSC22D2, PTPRR, MAPK6, SLFNL1, RP11-81B23.1, ZNF299P, CNOT6LP1, OR52D1, MAFG, ZBTB43, NR1D1, COL12A1, OR11J5P, RNF103, ANKRD30BP1, GABRQ, NR1D2, PDE7B, DKK1, PSG7, USP24P1, SYS1, RPS20P15, RP11-278I4.1,
TRIML1, SMCR8, TIMP2, NF1P2, ZFC3H1, RP11-651J20.1, IRS2, EPG5, HCG4B, OR51B4, ANKRD20A8P, PLPP4, PRPF19P1, FKBP15, TRIO, UBE2V1P12, RPS19P6, ZNF335, FTH1P15, OR4F15, SLC4A7, PSG3, CYCSP38, PYDC2, CH17-260O16.1,
CRY1, SERPINB7, NXF2B, HNRNPA3P9, FOXC2, ZSWIM6, EIF3FP1, CEACAMP8, RFPL4A, ZNF280A, DNMT3B, RP11-526D8.7, LITAF, RP11-294C11.9, GNPDA1, GLI3, NUP98, CEACAMP6, TENT4A, AC092881.1, RP11-32B5.2, WTAPP1, CDK5R1, RPL7P18, ACTR3BP4,
PMPCAP1, AMTN, AJAP1, TEKT4, RP11-288C17.1, AC139712.2, SQSTM1, PTGES3P5, HMGA1P1, BAGE2, FOXD1, RP11-983G14.2, MAPK6P3, OR4N3P, AC104389.31, ANGPTL2, AC009303.3, KRT79, SOX5P1, OTUD3, ULBP2, RP11-69H14.9, FNIP1, RTTN, COL7A1,
WSCD1, UBTD2, GADD45B, MSANTD2P1, ADAMTS6, KLF7P1, TMCC1P1, FEM1C, NBPF19, ACTBL2, TRIM33, PATL1, RNF103-CHMP3, OR51B3P, RPSAP52, TPD52L3, RRAGC, CSF2, MYOCD, S1PR3, SERTAD2, PRNP, AC133644.3, SPMIP9, CXCL8,
GRPR, ITPRIP, CSAG3, CARD18, BRWD3, PPP4R3C, SRP72P2, LRRC37A15P, DUSP4, RP11-820K3.4, TRIML2, GNA13, FOLR3, KITLG, SP1, PLEKHA7, ASXL1, RP11-472E5.3, GJC1, RP11-200A13.1, HOXB9, SLC5A4, E2F7, SLC17A9, GPR150
